Disease: Cole-Carpenter Syndrome 1
Species: Rattus norvegicus
Database: Rat Genome Database disease ontology annotations
Description: A syndrome characterized by bone fragility, craniosynostosis, ocular proptosis, hydrocephalus, and distinctive facial features. (OMIM)
Identifier: DOID:9009043
Synonyms: CLCRP1; P4HB-RELATED DISORDERS
Parent terms: is a Cole-Carpenter syndrome
Evidence codes: ISO sequence orthology

Genes annotated directly (1):
- P4hb (prolyl 4-hydroxylase subunit beta): ISO from OMIM; ISO from ClinVar PMID:25683117
